Organism: Homo sapiens
Source: Harmonizome dataset GO Biological Process Annotations 2015
Set type: biological process

Genes (29):
MASP2, CR1, C1RL, C4BPB, C7, C1QC, CR2, C4BPA, CRP, CD55, C6, SUSD4, CD46, C8B, C3, C9, C8G, C1QBP, C1QA, MBL2, C2, SERPING1, CLU, C1R, C1S,
CFI, C1QB, C8A, C5

Gene list: complement activation, classical pathway
Any process involved in the activation of any of the steps of the classical pathway of the complement cascade which allows for the direct killing of microbes, the disposal of immune complexes, and the regulation of other immune processes. (Gene Ontology, GO_0006958)
Link: http://amigo.geneontology.org/amigo/term/GO:0006958
